nucleotide transmembrane transporter activity
Canis lupus familiaris, Gene Ontology annotations

Enables the transfer of a nucleotide, any compound consisting of a nucleoside that is esterified with (ortho)phosphate, from one side of a membrane to the other.

Identifier: GO:0015215
Parent terms: is a organophosphate ester transmembrane transporter activity; is a nucleobase-containing compound transmembrane transporter activity
Child terms with annotated genes: purine nucleotide transmembrane transporter activity (22); pyrimidine nucleotide transmembrane transporter activity (2); FAD transmembrane transporter activity (2); FMN transmembrane transporter activity (1)
Aspect: molecular function
Evidence codes: IEA electronic annotation

Genes annotated directly (1):
- SLC25A32 (solute carrier family 25 member 32): enables, IEA

Further genes annotated to more specific terms (24):
SLC25A53 SLC25A36 SLC25A33 SLC25A47 SLC35B1 SLC25A4 LOC490131 SLC17A9 ABCC5 LRRC8A SLC25A31 SLC25A41 SLC35B3 ABCC11 SLC35B2 SLC25A5 SLC25A42 SLC46A2 SLC25A17 SLC25A23 A0A8I3Q5C3 SLC25A51 PANX1 SLC25A6
